Organism: Homo sapiens
Source: Harmonizome dataset MW Enzyme Metabolite Associations
Set type: metabolite
Association: protein-metabolite associations from low-throughput or high-throughput metabolomics studies
Measurement: association by data aggregation

Genes (7):
- ACYP1 (acylphosphatase 1)
- BPGM (bisphosphoglycerate mutase)
- PGAM1 (phosphoglycerate mutase 1)
- PGAM2 (phosphoglycerate mutase 2)
- PGK1 (phosphoglycerate kinase 1)
- PGM2L1 (phosphoglucomutase 2 like 1)
- PHGDH (phosphoglycerate dehydrogenase)

Set: 3-Phosphoglyceric acid
A monophosphoglyceric acid having the phospho group at the 3-position. It is an intermediate in metabolic pathways like glycolysis and calvin cycle. (Chemical Entities of Biological Interest Ontology, CHEBI_17050)
Link: https://www.kegg.jp/entry/C00197
